Organism: Homo sapiens
Source: Harmonizome dataset GO Biological Process Annotations
Set type: biological process
Association: gene-biological process associations from curated gene annotations
Measurement: association by literature curation

Genes (18):
HAS2, HYAL2, KNG1, NPR3, INPP5K, AVPR2, TFAP2B, DRD2, UTS2, NPR1, EDN1, UTS2R, PTGER3, ADRB1, EDNRB, OXT, NPPB, BTC

Gene list: regulation of urine volume
Any process that modulates the amount of urine excreted from the body over a unit of time. (Gene Ontology, GO_0035809)
Link: http://amigo.geneontology.org/amigo/term/GO:0035809
